# Tbr1 (T-box brain transcription factor 1) (part 2 of 2)

Organism: Mus musculus
Source: TFLink, small- and large-scale evidence

Targets, continued:
Mta3, Mtbp, Mtcl2, Mtdh, Mterf2, Mterf3, Mtf1, Mtf2, Mtfr1, Mtg1, Mthfd2l, Mthfr, Mthfsd, Mtif2, Mtif3, Mtln, Mtmr10, Mtmr12, Mtmr3, Mtmr6, Mtmr7, Mtmr9, Mtnap1, Mtnr1a, Mtor,
Mtpn, Mtres1, Mtrex, Mtss1, Mturn, Mtus2, Mtx1, Mtx2, Mul1, Mus81, Mvd, Mvk, Mxd3, Mxd4, Mxi1, Mybbp1a, Myc, Mycbp2, Mycl, Mycn, Myef2, Myl6, Mylip, Mynn, Myo10,
Myo1b, Myo1h, Myo5b, Myoz1, Mypop, Myrip, Myt1, Myt1l, Mzf1, Mzt1, Naa12, Naa15, Naa30, Naa35, Naa38, Naa40, Nab2, Nabp2, Nacc1, Nacc2, Nadk2, Nagpa, Nampt, Nanos1, Nap1l1,
Nap1l2, Nap1l5, Napa, Napb, Napepld, Napg, Nars1, Nasp, Nat9, Natd1, Nav1, Naxe, Nbas, Nbea, Ncald, Ncam1, Ncan, Ncaph2, Ncbp3, Nceh1, Nck1, Nck2, Nckap1, Nckap5, Nckap5l,
Nckipsd, Ncln, Ncoa1, Ncoa4, Ncoa5, Ncor2, Ncstn, Ndc1, Ndnf, Ndrg2, Ndrg3, Ndrg4, Ndst3, Ndufa10, Ndufa12, Ndufa13, Ndufa5, Ndufa6, Ndufa9, Ndufab1, Ndufaf1, Ndufaf3, Ndufaf4, Ndufaf6, Ndufaf7,
Ndufb2, Ndufb3, Ndufb4, Ndufb5, Ndufb9, Ndufs1, Ndufs2, Ndufs3, Ndufs6, Ndufs7, Ndufv2, Neb, Necap1, Necap2, Nectin1, Nectin3, Negr1, Neil1, Nek4, Nek9, Nelfb, Nemf, Nemp1, Neurl4, Neurod1,
Neurod2, Neurod6, Nf1, Nf2, Nfat5, Nfatc3, Nfe2l1, Nfia, Nfix, Nfkb2, Nfkbil1, Nfkbiz, Nfrkb, Nfx1, Nfyb, Ngly1, Ngrn, Nhlh2, Nhlrc2, Nhlrc3, Niban2, Nicn1, Nif3l1, Nifk, Nim1k,
Nipbl, Nipsnap2, Nipsnap3b, Nit1, Nkain4, Nkap, Nkapd1, Nkiras2, Nktr, Nle1, Nlgn2, Nlgn3, Nlrx1, Nmbr, Nme1, Nme2, Nme7, Nmnat1, Nmt2, Nnt, Noazfp, Nob1, Noc3l, Nog, Nol11,
Nol4, Nol4l, Nol6, Nol7, Nol9, Nop14, Nop16, Nop56, Nop58, Nop9, Nos1, Nos1ap, Nosip, Notum, Noxo1, Npc1, Npc2, Npepl1, Npepps, Nphp4, Nphs1, Nploc4, Npr2, Nprl3, Npsr1,
Nptn, Npy, Nr2e1, Nr2f6, Nr3c2, Nr4a3, Nr6a1, Nradd, Nras, Nrbf2, Nrbp1, Nrf1, Nrg1, Nrg3, Nrip1, Nrn1, Nrp2, Nrxn1, Nrxn2, Nrxn3, Nsa2, Nsd2, Nsf, Nsfl1c, Nsg2,
Nsmaf, Nsmce1, Nsmce4a, Nsmf, Nsun6, Nsun7, Nt5c2, Nt5c3, Nthl1, Ntm, Ntn1, Ntn3, Ntng1, Ntrk2, Ntrk3, Nuak2, Nub1, Nubp1, Nucleolin, Nudcd3, Nudt1, Nudt13, Nudt17, Nudt19, Nudt2,
Nudt3, Nudt6, Nuf2, Nufip1, Nufip2, Nup107, Nup153, Nup205, Nup35, Nup42, Nup54, Nup85, Nupr2, Nus1, Nusap1, Nvl, Nwd1, Nyap1, Nyap2, Nynrin, Oard1, Oas1a, Oasl1, Oaz2, Ociad2,
Ocrl, Odf2, Odr4, Oga, Ogdh, Ogfr, Ogt, Olfm1, Omg, Opa1, Ophn1, Optc, Or14c46, Or2a57, Or4c126, Or52n20, Or6e1, Orai1, Orc1, Orc2, Orc3, Orc5, Orc6, Osbp, Osbpl11,
Osbpl1a, Osbpl2, Osbpl3, Osbpl7, Osgin2, Osmr, Ostc, Otof, Otog, Otud3, Otud4, Otud5, Oxct1, Oxnad1, Oxsm, P2ry2, P3h1, P4ha1, P4ha2, Pabir1, Pabpc4, Pacc1, Pacrg, Pacs2, Pafah1b1,
Pafah2, Pag1, Pagr1a, Pagr1b, Paip2b, Pak1ip1, Pakap, Palld, Palmd, Pam16, Pan2, Pan3, Pank2, Pank4, Panx1, Paox, Pappa2, Papss1, Pard3b, Pard6b, Park7, Parl, Parm1, Parn, Parp12,
Parp3, Parp6, Parp8, Parvb, Pate2, Pax6, Paxbp1, Paxx, Pbdc1, Pbx1, Pbx2, Pbx3, Pcbp2, Pcbp4, Pcdh1, Pcdh10, Pcdh17, Pcdh8, Pcdh9, Pcdhgc4, Pced1a, Pcf11, Pcif1, Pcna, Pcnx2,
Pcnx3, Pcnx4, Pcsk2, Pcsk4, Pcsk5, Pcx, Pcyox1l, Pdcd10, Pdcd6, Pde10a, Pde1a, Pde4b, Pde4d, Pde4dip, Pde7a, Pde8b, Pde9a, Pdhb, Pdik1l, Pdk1, Pdk2, Pdlim2, Pdlim5, Pdpk1, Pdrg1,
Pdss1, Pdss2, Pdxdc1, Pdzd2, Pdzd7, Pdzph1, Pdzrn3, Pdzrn4, Peg3, Peli1, Pepd, Pepf, Per1, Pes1, Pet100, Pet117, Pex1, Pex10, Pex12, Pex3, Pex5l, Pfas, Pfdn1, Pfdn2, Pfdn4,
Pfdn5, Pfkfb2, Pfn2, Pfn4, Pgam5, Pgap2, Pgbd1, Pgghg, Pgls, Pgp, Pgrmc2, Pgs1, Phactr1, Phactr3, Phb1, Phc2, Phf12, Phf19, Phf2, Phf8, Phip, Phkg2, Phlda1, Phlda3, Phldb2,
Phlpp1, Phospho1, Phospho2, Phpt1, Phrf1, Phtf1, Phykpl, Pi4ka, Pi4kb, Pianp, Pias2, Pias4, Pierce2, Pigb, Pigc, Pigl, Pigo, Pigt, Pigv, Pih1d2, Pik3c2g, Pik3c3, Pik3ca, Pik3cb, Pik3ip1,
Pik3r1, Pik3r2, Pikfyve, Pinx1, Pip4k2b, Pip4k2c, Pip4p1, Pip4p2, Pip5k1b, Pip5k1c, Pip5kl1, Pipox, Pitpnc1, Pitpnm2, Pjvk, Pkd1, Pkdcc, Pkia, Pkig, Pkn3, Pknox1, Pkp4, Pla2g15, Pla2g6, Plaa,
Plac1, Plag1, Plat, Plcb1, Plcd3, Plcg1, Plch1, Pld2, Plekha4, Plekha6, Plekhb2, Plekhh1, Plekhh3, Plekhm2, Plekhm3, Plekho1, Plgrkt, Plin3, Plk2, Plp2, Plpbp, Plpp7, Plppr4, Pls1, Plxdc2,
Plxnd1, Pmepa1, Pmm2, Pms1, Pmvk, Pnisr, Pnkd, Pnkp, Pnliprp1, Pno1, Pnpla7, Pnpt1, Poc1a, Poc5, Podxl2, Pofut2, Poglut1, Pogz, Pold3, Poldip2, Poldip3, Pole3, Polg, Polg2, Polk,
Polm, Polq, Polr1b, Polr1c, Polr1d, Polr1f, Polr1g, Polr1h, Polr1has, Polr2a, Polr2d, Polr2e, Polr2f, Polr2h, Polr2i, Polr2m, Polr3a, Polr3c, Polr3d, Polr3e, Polr3f, Polr3g, Polr3gl, Polr3k, Pomgnt1,
Pomk, Pomp, Pop4, Pop5, Por, Postn, Pou3f2, Pou3f3, Pou4f3, Ppa1, Ppan, Ppard, Ppargc1b, Ppcs, Ppdpf, Ppfia3, Ppfibp1, Pphln1, Ppib, Ppid, Ppie, Ppig, Ppil2, Ppil3, Ppil4,
Ppip5k1, Ppm1e, Ppm1f, Ppm1h, Ppox, Ppp1cc, Ppp1r10, Ppp1r11, Ppp1r12a, Ppp1r12b, Ppp1r12c, Ppp1r13b, Ppp1r13l, Ppp1r14b, Ppp1r15a, Ppp1r15b, Ppp1r21, Ppp1r35, Ppp1r37, Ppp1r3e, Ppp1r3f, Ppp1r9a, Ppp1r9b, Ppp2cb, Ppp2r1a,
Ppp2r1b, Ppp2r2b, Ppp2r3a, Ppp2r3d, Ppp2r5b, Ppp2r5e, Ppp3ca, Ppp3cb, Ppp4r2, Ppp4r3a, Ppp5c, Ppp6c, Ppp6r1, Ppp6r3, Ppwd1, Pqbp1, Pradc1, Pramel12, Prcc, Prcp, Prdm11, Prdm15, Prdm2, Prdm4, Prdm8,
Prdm9, Prdx1, Prdx5, Preb, Prepl, Prickle1, Prickle2, Prim1, Prim2, Primpol, Prkaa2, Prkab1, Prkaca, Prkacb, Prkag2, Prkar1b, Prkar2b, Prkce, Prkg1, Prkra, Prkrip1, Prlr, Prmt2, Prmt5, Prmt6,
Prmt7, Prn, Prnp, Proser1, Prpf18, Prpf3, Prpf31, Prpf38a, Prpf39, Prpf4, Prpf40a, Prpf40b, Prpf8, Prpsap1, Prr11, Prr14, Prr7, Prrc1, Prrc2a, Prrc2c, Prrg2, Prrt4, Prss12, Prss1l, Prss23,
Prxl2a, Psap, Psen1, Psen2, Psenen, Psma3, Psma4, Psma5, Psma6, Psma7, Psmb3, Psmb7, Psmb9, Psmc2, Psmc3ip, Psmc6, Psmd1, Psmd12, Psmd3, Psmd4, Psmd7, Psme3ip1, Psmf1, Psmg1, Psmg2,
Psmg3, Pspc1, Psrc1, Ptcd1, Ptcd2, Ptdss2, Pten, Ptges3l, Pth1r, Ptma, Ptms, Ptov1, Ptpn1, Ptpn11, Ptpn2, Ptpn22, Ptpn23, Ptprd, Ptprf, Ptprg, Ptprk, Ptprm, Ptprr, Ptprs, Ptprt,
Ptpru, Ptprz1, Pts, Pum3, Purb, Pus3, Pusl1, Pwwp3a, Pxk, Pxmp4, Pxn, Pygo1, Pym1, Pyroxd1, Qdpr, Qki, Qng1, Qsox2, Qtrt1, Qtrt2, R3hcc1, R3hdm4, Rab11a, Rab11b, Rab11fip4,
Rab12, Rab13, Rab18, Rab1a, Rab23, Rab27b, Rab2b, Rab32, Rab33a, Rab33b, Rab35, Rab39b, Rab3b, Rab3d, Rab40b, Rab40c, Rab44, Rab4b, Rab5a, Rab5b, Rab6a, Rab6b, Rab8a, Rab8b, Rab9,
Rabepk, Rabgap1l, Rabgef1, Rabggta, Rabif, Rabl2, Rabl3, Rac3, Rad17, Rad21l, Rad23b, Rad50, Rad51c, Rad52, Rad54l, Rad54l2, Radil, Rae1, Raf1, Rai1, Rala, Ralgps1, Ralgps2, Ralyl, Ramacl,
Ran, Ranbp1, Ranbp10, Ranbp3, Ranbp6, Rangap1, Rap1gap, Rap1gds1, Rap2a, Rapgef2, Rara, Rarb, Rarg, Rars2, Rasa1, Rasal1, Rasal2, Rasgef1b, Rasgef1c, Rasgrf2, Rasgrp2, Rassf2, Raver2, Rb1, Rbbp4,
Rbbp5, Rbbp7, Rbck1, Rbfox2, Rbm12, Rbm12b1, Rbm12b2, Rbm14, Rbm15, Rbm15b, Rbm17, Rbm18, Rbm19, Rbm20, Rbm22, Rbm25, Rbm27, Rbm33, Rbm34, Rbm39, Rbm46, Rbm48, Rbm4b, Rbm5, Rbm6,
Rbms2, Rbmxl2, Rbpj, Rbsn, Rc3h1, Rc3h2, Rcan2, Rcan3, Rcbtb1, Rcbtb2, Rcc1, Rcc2, Rccd1, Rchy1, Rcn3, Rcor1, Rcor2, Rcor3, Rdh12, Rdh13, Rdh14, Reep2, Reep4, Reep6, Rela,
Rell2, Relt, Ren1, Repin1, Reps1, Rere, Rest, Retreg2, Rev1, Rev3l, Rex1bd, Rexo4, Rfc3, Rfk, Rfng, Rfx2, Rfx5, Rgcc, Rgl1, Rgs12, Rgs16, Rgs3, Rgs4, Rgs6, Rgs9,
Rhbdd2, Rhbdd3, Rhbdf1, Rhcg, Rhd, Rhob, Rhoc, Rhof, Rhoq, Rhot1, Rhot2, Rhou, Ribc2, Ric8b, Rimbp2, Rimklb, Rint1, Riok2, Riox2, Ripor1, Ripor2, Rit2, Rita1, Rmc1, Rmdn3,
Rmi1, Rmi2, Rmnd5a, Rmnd5b, Rmp64, Rnase4, Rnaseh1, Rnaseh2b, Rnasek, Rnd3, Rnf111, Rnf113a2, Rnf114, Rnf115, Rnf123, Rnf126, Rnf13, Rnf130, Rnf135, Rnf138, Rnf139, Rnf141, Rnf144a, Rnf145, Rnf146,
Rnf149, Rnf150, Rnf168, Rnf169, Rnf170, Rnf181, Rnf182, Rnf185, Rnf187, Rnf19b, Rnf2, Rnf207, Rnf213, Rnf220, Rnf24, Rnf25, Rnf26, Rnf32, Rnf38, Rnf41, Rnf44, Rnf5, Rnf6, Rnf8, Rnft2,
Rnpc3, Rnpepl1, Rnps1, Robo1, Ror1, Rp9, Rpap1, Rpap2, Rpia, Rpl10a, Rpl11, Rpl12, Rpl13a, Rpl18, Rpl18a, Rpl21, Rpl22, Rpl23, Rpl27, Rpl27a, Rpl28, Rpl30, Rpl32, Rpl34, Rpl35a,
Rpl36, Rpl36a, Rpl37, Rpl37a, Rpl38, Rpl39, Rpl4, Rpl5, Rpl7a, Rpl7l1, Rpl8, Rplp0, Rplp2, Rpn2, Rpp14, Rpp40, Rprd1a, Rprd1b, Rprd2, Rprm, Rps10, Rps11, Rps14, Rps15, Rps15a,
Rps17, Rps18, Rps19bp1, Rps2, Rps20, Rps25, Rps26, Rps27, Rps29, Rps3, Rps4x, Rps6, Rps6ka2, Rps6ka3, Rps6ka5, Rps9, Rpsa, Rptor, Rpusd2, Rpusd4, Rraga, Rragc, Rragd, Rras2, Rreb1,
Rrm1, Rrm2, Rrm2b, Rrp15, Rrp36, Rrp7a, Rrp8, Rrp9, Rsad1, Rsbn1, Rsf1, Rsph1, Rsph3a, Rspo2, Rspry1, Rsrc1, Rsrc2, Rtel1, Rtf1, Rtkn2, Rtl6, Rtl8b, Rtn1, Rtn3, Rtn4rl1,
Rtn4rl2, Rtraf, Rubcn, Rufy1, Rufy2, Rufy3, Runx1t1, Rusc1, Rusc2, Ruvbl1, Ruvbl2, Rwdd3, Rwdd4a, Rxrb, S1pr4, Saa2, Sacm1l, Sacs, Samd14, Samd15, Sanbr, Sap30, Sar1a, Sar1b, Sart1,
Sart3, Sass6, Sbds, Sbf2, Sbno1, Sbno2, Sc5d, Scaf11, Scaf4, Scaf8, Scai, Scamp2, Scamp3, Scamp5, Scap, Scarb1, Scarb2, Sccpdh, Scfd1, Scg3, Schip1, Scly, Scmh1, Scn2a, Scn3a,
Scn3b, Scn8a, Scnn1g, Scrib, Scrn2, Scrt2, Sct, Scube3, Sdcbp, Sdccag8, Sde2, Sdf4, Sdha, Sdk1, Sec13, Sec22b, Sec22c, Sec23ip, Sec24a, Sec31a, Sec61a2, Selenoi, Selenok, Selenom, Selenos,
Sema4b, Sema4d, Sema7a, Senp1, Senp5, Senp6, Septin11, Septin2, Septin9, Serbp1, Serinc2, Serinc3, Serinc4, Serpinb1a, Serpini1, Sertad2, Sesn1, Sesn2, Sesn3, Setd1a, Setd1b, Setd2, Setd3, Setd5, Setd6,
Setdb2, Setmar, Sez6, Sez6l2, Sf3a1, Sf3a2, Sf3a3, Sf3b1, Sf3b3, Sf3b6, Sfmbt1, Sfr1, Sfswap, Sfxn2, Sfxn3, Sgf29, Sgo1, Sgo2, Sgpp2, Sgsm2, Sh3bgrl2, Sh3bp2, Sh3bp5, Sh3gl1, Sh3gl3,
Sh3glb1, Sh3glb2, Sh3kbp1, Sh3rf1, Shank1, Shank2, Shank3, Sharpin, Shb, Shc4, Shisa7, Shisal1, Shld1, Shpk, Shroom2, Shroom4, Siah2, Sigmar1, Sik1, Sik2, Sik3, Sike1, Sil1, Sin3a, Sir2l1,
Sirt2, Sirt7, Siva1, Six5, Ska2, Ski, Skp1, Sla, Slbp, Slc10a4, Slc10a6, Slc11a2, Slc12a2, Slc12a4, Slc12a5, Slc12a9, Slc15a2, Slc16a13, Slc16a6, Slc16a9, Slc19a2, Slc1a1, Slc20a1, Slc22a23, Slc22a4,
Slc22a5, Slc24a3, Slc25a1, Slc25a16, Slc25a23, Slc25a27, Slc25a28, Slc25a38, Slc25a4, Slc25a42, Slc25a53, Slc26a7, Slc27a2, Slc27a3, Slc28a3, Slc29a1, Slc29a3, Slc29a4, Slc2a3, Slc30a3, Slc30a5, Slc30a7, Slc30a9, Slc33a1, Slc35a3,
Slc35a4, Slc35a5, Slc35b1, Slc35b3, Slc35b4, Slc35e1, Slc35h1, Slc36a1, Slc37a1, Slc37a2, Slc38a10, Slc38a12, Slc38a2, Slc38a6, Slc39a11, Slc39a14, Slc39a7, Slc39a9, Slc3a2, Slc41a2, Slc43a2, Slc44a1, Slc45a1, Slc45a4, Slc48a1,
Slc4a11, Slc4a1ap, Slc4a2, Slc50a1, Slc52a2, Slc5a6, Slc60a2b, Slc61a1, Slc66a1, Slc66a2, Slc67a2, Slc68a1, Slc68a2, Slc6a15, Slc6a17, Slc6a2, Slc7a1, Slc7a4, Slc7a6os, Slc9a1, Slc9a8, Slc9d1, Slf1, Slit1, Slit2,
Slit3, Slitrk1, Slitrk3, Slitrk5, Slpi, Sltm, Slu7, Slx1b, Slx4, Slx4ip, Smad4, Smad6, Smad9, Smap1, Smarca4, Smarca5, Smarcad1, Smarcal1, Smarcc2, Smarcd1, Smarcd2, Smarcd3, Smc1b, Smc3, Smc5,
Smchd1, Smg1, Smg5, Smg6, Smg7, Smg8, Smg9, Smim10l1, Smim12, Smim13, Smim14, Smim18, Smim19, Smim30, Smim33, Smim7, Smim8, Smn1, Smox, Smpd1, Smu1, Smurf1, Smurf2, Smyd3, Snap23,
Snap47, Snap91, Snapc1, Snapc4, Snapin, Snca, Snrnp200, Snrnp27, Snrnp35, Snrnp48, Snrnp70, Snrpb, Snrpb2, Snrpc, Snrpd1, Snrpd3, Snrpg, Snx1, Snx11, Snx12, Snx15, Snx16, Snx17, Snx18, Snx25,
Snx29, Snx8, Sobp, Socs1, Socs2, Sod1, Son, Sorbs2, Sorcs2, Sos1, Sox11, Sox30, Sox4, Sox5, Sox8, Sp1, Sp100, Sp3, Sp4, Sp6, Spaca6, Spag5, Spag9, Sparcl1, Spart,
Spata2, Spata20, Spata6l, Spata7, Spats2, Spdya, Specc1, Speg, Spg7, Sphk2, Spire2, Spmip7, Spns1, Spock2, Spop, Spopl, Spout1, Sppl2b, Sppl3, Spred1, Spred2, Spred3, Spring1, Spry1, Spryd4,
Spryd7, Spsb4, Sptan1, Sptb, Sptbn1, Sptbn4, Sptlc1, Sptssa, Sptssb, Spty2d1, Sqle, Sqstm1, Sra1, Srcap, Srcin1, Srd5a3, Srebf1, Srek1ip1, Srf, Srgap3, Srl, Srp14, Srp19, Srp72, Srpk1,
Srr, Srrm2, Srrm3, Srrm4, Srsf1, Srsf2, Srsf3, Srsf9, Srxn1, Ss18, Ss18l1, Ss18l2, Ssbp1, Ssbp2, Ssbp3, Ssbp4, Ssh2, Ssmem1, Sspn, Ssr1, Ssr3, Ssr4, Ssrp1, St6galnac5, St7l,
St8sia1, St8sia2, St8sia3, Stag1, Stam, Stam2, Stambpl1, Stard3, Stard7, Stard9, Stat3, Stau1, Stc1, Stim1, Stip1, Stk11, Stk24, Stk36, Stk38, Stk38l, Stk40, Stkld1, Stmn1, Stmn2, Stoml1,
Ston1, Strap, Strip2, Strn4, Stt3a, Stt3b, Stum, Stx12, Stx16, Stx18, Stxbp4, Stxbp5, Stxbp5l, Stxbp6, Styxl1, Sub1, Sucla2, Suclg1, Suco, Suds3, Sugct, Sugp2, Sult6b1, Sumo1, Sumo2,
Sun1, Supt16, Supt20, Supt3, Supt5, Supt7l, Surf4, Surf6, Susd4, Susd6, Sv2a, Sv2c, Swt1, Syce2, Syf2, Syn1, Syn3, Syncrip, Syndig1, Syne2, Syne3, Syngap1, Syngr1, Syngr3, Sypl1,
Syt1, Syt5, Syt7, Taar4, Tab1, Tacc1, Tacc2, Tacc3, Taco1, Tacr1, Tada2a, Tada3, Taf12, Taf15, Taf1b, Taf4, Taf4b, Taf6l, Taf8, Taf9, Tafa2, Taldo1, Tanc2, Tango2, Tank,
Taok3, Tap1, Tarbp2, Tardbp, Tars1, Tas1r1, Tasor2, Tatdn1, Tatdn2, Tax1bp3, Tbc1d10a, Tbc1d12, Tbc1d15, Tbc1d17, Tbc1d19, Tbc1d23, Tbc1d24, Tbc1d31, Tbc1d4, Tbc1d5, Tbc1d7, Tbc1d9, Tbccd1, Tbce, Tbcel,
Tbck, Tbk1, Tbkbp1, Tbl2, Tbl3, Tbp, Tbpl1, Tbr1, Tbrg4, Tbx15, Tcaf1, Tcaf2, Tcaim, Tcam1, Tcf12, Tcf3, Tcf4, Tchp, Tcirg1, Tcp1, Tcp11, Tdg, Tdp1, Tdp2, Tdrd3,
Tecpr2, Tecr, Tedc1, Tef, Ten1, Tenm2, Tenm3, Tent5c, Tet1, Tet3, Tex14, Tex15, Tex261, Tex9, Tfap4, Tfb2m, Tff3, Tfpt, Tfrc, Tg, Tgfb2, Tgfbr3, Tgfbrap1, Tha1, Thap2,
Thap7, Thbs3, Them4, Them6, Thg1l, Thoc1, Thoc2, Thoc3, Thoc7, Thra, Thsd4, Thtpa, Thumpd3, Tia1, Tial1, Tigd2, Tigd5, Timcc, Timm10, Timm17b, Timm21, Timm22, Timm50, Tinf2, Tiparp,
Tk1, Tlcd1, Tlcd2, Tlcd3b, Tlcd5, Tle1, Tle2, Tle3, Tle4, Tlk2, Tln1, Tm2d1, Tm7sf2, Tm7sf3, Tma16, Tma7, Tmbim4, Tmbim6, Tmc7, Tmcc1, Tmco1, Tmed2, Tmed4, Tmed5, Tmed8,
Tmed9, Tmeff2, Tmem101, Tmem120b, Tmem121, Tmem121b, Tmem126a, Tmem129, Tmem131, Tmem132a, Tmem135, Tmem144, Tmem14a, Tmem151b, Tmem158, Tmem167, Tmem167b, Tmem170b, Tmem179b, Tmem18, Tmem186, Tmem19, Tmem191, Tmem196, Tmem198,
Tmem200c, Tmem209, Tmem216, Tmem220, Tmem229b, Tmem242, Tmem243, Tmem256, Tmem260, Tmem270, Tmem271rt, Tmem35a, Tmem35b, Tmem38a, Tmem39a, Tmem39b, Tmem41b, Tmem64, Tmem65, Tmem69, Tmem79, Tmem82, Tmem86a, Tmem87a, Tmem89,
Tmem94, Tmem97, Tmf1, Tmod3, Tmpo, Tmsb10, Tmt1a, Tmtc3, Tmub2, Tmx4, Tnc, Tnfaip3, Tnfaip8, Tnfrsf9, Tnfsf12, Tnik, Tnip1, Tnk2, Tnks, Tnpo1, Tnr, Tnrc18, Tnrc6b, Tns1, Tob1,
Tob2, Togaram1, Tollip, Tom1l2, Tomm20, Tomm22, Tomm40, Tomm40l, Tomt, Top1mt, Top2b, Top3b, Tor1a, Tor1aip2, Tor2a, Tox3, Tox4, Tp63, Tpd52, Tpi1, Tpm2, Tpm3, Tpmt, Tpp2, Tppp3,
Tpr, Tprg1l, Tprn, Tra2b, Trabd2b, Traf3, Traf4, Trafd1, Tram1, Trap1, Trappc1, Trappc10, Trappc11, Trappc13, Trappc14, Trappc2b, Trappc3l, Trappc4, Trappc6b, Trappc9, Trdmt1, Trhde, Triap1, Trib1, Trim2,
Trim23, Trim24, Trim25, Trim26, Trim32, Trim35, Trim41, Trim67, Trim68, Trim9, Triobp, Trip11, Trip13, Trip4, Triqk, Trmo, Trmt10a, Trmt112, Trmt13, Trmt2a, Trmt44, Trmt5, Trmt9b, Trmu, Trnp1,
Trp53, Trp53i11, Trp53inp2, Trp53rka, Trp53rkb, Trpc4, Trpc4ap, Trpm3, Trrap, Trub1, Tsacc, Tsc1, Tsc2, Tsc22d1, Tsc22d2, Tsc22d3, Tsc22d4, Tsen15, Tsfm, Tshr, Tshz2, Tshz3, Tsku, Tsn, Tsnax,
Tsnaxip1, Tspan18, Tspan2, Tspyl2, Tsr1, Tsr2, Tssk6, Ttbk2, Ttc12, Ttc14, Ttc21b, Ttc24, Ttc33, Ttc38, Ttc39a, Ttc39b, Ttc4, Ttc41, Ttc5, Ttc9, Ttc9c, Ttf1, Ttk, Ttll12, Ttll4,
Ttll5, Ttll7, Ttn, Ttpal, Ttyh1, Tuba1a, Tuba1b, Tubb2b, Tubb4b, Tubb5, Tubgcp2, Tubgcp5, Tufm, Tulp3, Tut1, Tvp23a, Tvp23b, Txlna, Txlnb, Txn1, Txndc15, Txndc17, Txndc5, Txndc9, Txnip,
Txnl4a, Txnl4b, Txnrd1, Txnrd2, Tyro3, Tysnd1, Tyw1, Tyw2, Tyw5, U2af1l4, U2surp, Uba2, Uba5, Ubac1, Ubac2, Ubald2, Ubap2, Ubb, Ubc, Ube2a, Ube2d1, Ube2d2a, Ube2d3, Ube2e2, Ube2i,
Ube2j2, Ube2l3, Ube2l6, Ube2q1, Ube2r2, Ube2s, Ube2t, Ube2v2, Ube2w, Ube3b, Ube3c, Ube4a, Ube4b, Ubiad1, Ubn2, Ubp1, Ubqln2, Ubqln4, Ubr1, Ubr4, Ubr7, Ubtd1, Ubxn1, Ubxn2a, Ubxn4,
Ubxn8, Uchl1, Uck2, Ucma, Ufd1, Ufl1, Ufm1, Ugcg, Ugdh, Uggt1, Uggt2, Ugp2, Uhmk1, Ulk1, Ulk2, Unc119b, Unc13b, Unc45a, Unc5a, Unc79, Ung, Upf1, Upf3a, Upp2, Uqcc3,
Uqcc4, Uqcc6, Uqcr11, Urb2, Urgcp, Uri1, Urm1, Urod, Uros, Usb1, Usf2, Usf3, Uso1, Usp1, Usp16, Usp2, Usp21, Usp25, Usp28, Usp29, Usp3, Usp30, Usp31, Usp34, Usp35,
Usp36, Usp37, Usp38, Usp4, Usp45, Usp47, Usp48, Uspl1, Utp11, Utp14b, Utp18, Utp20, Utp25, Utp3, Utp4, Utp6, Uvssa, Uxs1, Vac14, Vamp2, Vangl2, Vapa, Vav2, Vcan, Vcf1,
Vcp, Vcpkmt, Vdac1, Vdac2, Vdac3, Vdr, Vgf, Vgll4, Vhl, Vipas39, Vipr2, Virma, Vma12, Vmn1r4, Vopp1, Vps11, Vps13b, Vps18, Vps28, Vps33b, Vps35, Vps35l, Vps36, Vps37a, Vps37b,
Vps37c, Vps4a, Vps4b, Vps50, Vps51, Vps52, Vps72, Vrk1, Vsig10, Vta1, Vti1b, Vwa3a, Vwa5b2, Vwa8, Wars1, Wars2, Wasf1, Wasf2, Washc4, Wbp1, Wbp11, Wbp1l, Wbp2, Wbp4, Wdcp,
Wdfy1, Wdfy2, Wdpcp, Wdr12, Wdr18, Wdr24, Wdr25, Wdr26, Wdr31, Wdr35, Wdr36, Wdr4, Wdr45, Wdr45b, Wdr47, Wdr5b, Wdr74, Wdr75, Wdr76, Wdr77, Wdr83, Wdr83os, Wdr89, Wdsub1, Wdtc1,
Wee2, Wfdc3, Whamm, Whrn, Wiz, Wnt11, Wnt5a, Wnt7a, Wrap53, Wrnip1, Wtap, Wwc1, Wwox, Wwp1, Xab2, Xbp1, Xiap, Xk, Xkr4, Xpa, Xpnpep1, Xpo1, Xpo4, Xpo6, Xpot,
Xpr1, Xrcc4, Xrcc5, Xrcc6, Xrn1, Xrn2, Xtbd1, Xxylt1, Xylt2, Yap1, Yars2, Ydjc, Yeats4, Yes1, Yipf1, Yipf2, Yipf3, Yipf4, Yipf5, Yjefn3, Yju2, Yju2b, Ylpm1, Yme1l1, Ypel3,
Ypel4, Ypel5, Ythdc1, Ythdf1, Ywhag, Ywhaq, Ywhaz, Zbed3, Zbed6, Zbp1, Zbtb1, Zbtb16, Zbtb18, Zbtb20, Zbtb21, Zbtb22, Zbtb25, Zbtb33, Zbtb37, Zbtb38, Zbtb39, Zbtb40, Zbtb47, Zbtb49, Zbtb5,
Zbtb7a, Zbtb8b, Zbtb8os, Zc2hc1a, Zc3h12c, Zc3h14, Zc3h18, Zc3h4, Zc3h6, Zc3h7a, Zc3hc1, Zcchc18, Zcchc2, Zcchc7, Zcchc8, Zcrb1, Zdbf2, Zdhhc16, Zdhhc17, Zdhhc2, Zdhhc23, Zdhhc3, Zdhhc5, Zeb1, Zeb2,
Zer1, Zfand2a, Zfand3, Zfand4, Zfas1, Zfc3h1, Zfhx2, Zfp105, Zfp106, Zfp109, Zfp11, Zfp111, Zfp113, Zfp114, Zfp119a, Zfp12, Zfp120, Zfp13, Zfp142, Zfp146, Zfp148, Zfp157, Zfp160, Zfp184, Zfp202,
Zfp207, Zfp217, Zfp219, Zfp229, Zfp235, Zfp236, Zfp24, Zfp248, Zfp260, Zfp263, Zfp273, Zfp275, Zfp28, Zfp280d, Zfp282, Zfp287, Zfp292, Zfp319, Zfp322a, Zfp329, Zfp341, Zfp35, Zfp354c, Zfp365, Zfp369,
Zfp36l1, Zfp37, Zfp382, Zfp395, Zfp40, Zfp408, Zfp41, Zfp422, Zfp426, Zfp428, Zfp444, Zfp446, Zfp458, Zfp459, Zfp46, Zfp462, Zfp493, Zfp511, Zfp521, Zfp526, Zfp532, Zfp560, Zfp563, Zfp580, Zfp605,
Zfp607b, Zfp608, Zfp609, Zfp61, Zfp617, Zfp618, Zfp619, Zfp62, Zfp622, Zfp629, Zfp637, Zfp64, Zfp644, Zfp652, Zfp664, Zfp672, Zfp677, Zfp68, Zfp692, Zfp704, Zfp706, Zfp715, Zfp729a, Zfp738, Zfp74,
Zfp740, Zfp746, Zfp764l1, Zfp768, Zfp770, Zfp772, Zfp777, Zfp786, Zfp790, Zfp791, Zfp800, Zfp804a, Zfp809, Zfp81, Zfp825, Zfp827, Zfp830, Zfp865, Zfp866, Zfp87, Zfp874b, Zfp882, Zfp90, Zfp933, Zfp940,
Zfp948, Zfp949, Zfp959, Zfp961, Zfp974, Zfp994, Zfpl1, Zfpm1, Zfr, Zfyve27, Zfyve28, Zgpat, Zgrf1, Zhx2, Zhx3, Zic4, Zkscan17, Zkscan2, Zkscan3, Zkscan5, Zmat2, Zmat4, Zmiz1, Zmiz2, Zmpste24,
Zmym1, Zmym2, Zmym3, Zmym4, Zmym5, Zmym6, Zmynd10, Zmynd11, Zmynd12, Zmynd19, Zmynd8, Znfx1, Zng1, Znhit3, Znrd2, Znrf2, Zpbp2, Zranb2, Zscan2, Zscan21, Zscan25, Zscan26, Zswim2, Zswim5, Zswim8,
Zw10, Zwilch, Zwint, Zxdc, Zyx, Zzef1
